DERRUSNIN
Homo sapiens, Probes & Drugs

Targets (9):
- ALDH1A1 (aldehyde dehydrogenase 1 family member A1): biochemical pActivity 4.5
- CYP3A4 (cytochrome P450 family 3 subfamily A member 4): biochemical pActivity 5.6
- HPGD (15-hydroxyprostaglandin dehydrogenase): biochemical pActivity 4.4
- HSD17B10 (hydroxysteroid 17-beta dehydrogenase 10): biochemical pActivity 4.5
- LMNA (lamin A/C): biochemical pActivity 4.9
- MAPT (microtubule associated protein tau): biochemical pActivity 5.55
- RORC (RAR related orphan receptor C): biochemical pActivity 4.9
- SMN1 (survival of motor neuron 1, telomeric): biochemical pActivity 4.45
- TP53 (tumor protein p53): biochemical pActivity 5.1
